# Lung V2 (HLCA)-ann Level 4-Deuterosomal

Organism: Homo sapiens
Source: Enrichr library Azimuth 2023
Set type: marker genes of a cell type
Resource: https://azimuth.hubmapconsortium.org/

Genes (9):
CFAP90 CFAP144 FAM229B MORN2 RUVBL2 SAXO2 CFAP126 HOATZ CIMAP3
